Organism: Homo sapiens
Source: Enrichr library BioPlex 2017
Set type: proteins that physically interact with the named protein or belong to its complex
Resource: http://bioplex.hms.harvard.edu/

Genes (11):
AAMP, CDH5, CLEC2D, GOLIM4, PCDHGB1, PCDHGB4, PTPRK, SCGB1D1, SGCA, TAFA4, ZNRF4

Gene list: PTPRU
